Organism: Homo sapiens
Source: Human Phenotype Ontology gene annotations

Genes with this phenotype in their diseases (1):
- COL10A1 (collagen type X alpha 1 chain): Schmid metaphyseal chondrodysplasia (OMIM:156500)

Phenotype: Distal tibial bowing
A bending or abnormal curvature of the distal portion of the tibia.
Identifier: HP:0006414
Synonyms: Bowing of the distal tibia; Tibial bowing at ankle
Parent terms: is a Tibial bowing; is a Abnormal ankle morphology
